# receptor tyrosine kinase binding (GO:0030971)

Organism: Caenorhabditis elegans
Source: WormEnrichr library GO Molecular Function AutoRIF Predicted zscore
Set type: genes predicted for the term from their co-expression with genes already linked to it

Genes (200):
zfh-2, snf-11, egl-8, unc-83, F11D5.1, sup-12, set-19, cpna-5, unc-14, F42C5.9, W06H8.6, ttx-1, lin-17, che-3, rpm-1, jph-1, egl-44, uig-1, aex-3, ftt-2, ptp-3, W03G11.4, nhr-3, F57A8.1, magi-1,
jnk-1, C35E7.4, F14B8.5, unc-9, inx-5, daf-3, T28D6.4, nhr-1, mig-15, T19C3.4, kpc-1, bug-1, gar-3, atgp-1, dys-1, toca-1, dlk-1, unc-73, plx-2, ZC190.4, gid-2, F10G8.8, miz-1, unc-53, Y67D8C.9,
pqn-18, syd-2, unc-1, tmem-184, let-526, rei-2, syd-1, spc-1, asd-2, ctbp-1, unc-103, dlg-1, acy-1, max-1, syg-2, magu-2, M02E1.1, sup-37, rig-1, unc-2, Y43F8C.3, egl-30, svh-5, C17H11.6, eri-12,
grk-1, slo-1, scd-1, fln-2, daf-19, mig-10, ttbk-7, F32B5.7, shn-1, efn-2, clip-1, unc-44, exc-5, F28E10.1, pes-4, unc-36, ldb-1, nlg-1, H10E21.5, ZC443.3, vab-3, tpa-1, attf-4, rgs-6, ccb-1,
pros-1, madd-2, syd-9, frm-3, sad-1, myrf-2, alg-1, gpb-1, spv-1, Y97E10AR.1, apl-1, frm-7, plc-1, pitp-1, rga-5, tag-278, jac-1, unc-115, acy-3, tax-6, nhr-40, ceh-6, sma-9, lrch-1, C11E4.6,
R03H10.2, unc-43, bam-2, lin-14, ajm-1, C29H12.6, rgs-1, dmd-6, K05F1.6, rig-3, T13H5.1, hlh-30, dip-2, unc-70, fmil-1, pef-1, nlr-1, Y102A11A.2, cdh-9, ptp-1, exc-7, R05G6.10, zfp-1, rrc-1, inx-1,
egl-19, ddr-2, kin-2, camt-1, zag-1, F10E7.9, clc-6, pac-1, cfi-1, vhp-1, ZK287.1, hlb-1, fos-1, B0198.3, kin-20, syg-1, ttyh-1, sem-4, egl-15, K02A6.3, smp-1, sdpn-1, unc-13, rsf-1, F43B10.1,
dsh-1, F26F12.3, ephx-1, kin-29, nrx-1, dyc-1, F33G12.6, agr-1, K09F5.6, ptr-5, F54E4.3, rsbp-1, jmjd-3.1, ncam-1, Y64G10A.7, soc-2, zoo-1, hda-4, hif-1, unc-41, T14B1.1, C02B10.3, dep-1, klc-2, lin-59
